Organism: Homo sapiens
Source: DisGeNET, curated associations
Class: Disease or Syndrome

Associated genes (5):
- IGHG1 (immunoglobulin heavy constant gamma 1 (G1m marker)): score 0.30; CTD; 1 papers
- IGHG2 (immunoglobulin heavy constant gamma 2 (G2m marker)): score 0.30; CTD; 1 papers
- IGKC (immunoglobulin kappa constant): score 0.30; CTD; 1 papers
- IL1RN (interleukin 1 receptor antagonist): score 0.30; CTD; 1 papers
- TARS1 (threonyl-tRNA synthetase 1): score 0.30; CTD; 1 papers

Disease: Myositis, Proliferative
UMLS: C0544796
